# BAIAP2-DT

Organism: Homo sapiens
Source: Enrichr library lncHUB lncRNA Co-Expression
Set type: genes whose expression correlates most with the named gene across public RNA-seq samples
Resource: https://amp.pharm.mssm.edu/lnchub/

Genes (100):
- PPP1R26 (protein phosphatase 1 regulatory subunit 26)
- TUBG2 (tubulin gamma 2)
- NKX2-1 (NK2 homeobox 1)
- ZBTB4 (zinc finger and BTB domain containing 4)
- FBXO44 (F-box protein 44)
- THRA (thyroid hormone receptor alpha)
- RNF146 (ring finger protein 146)
- ZSCAN18 (zinc finger and SCAN domain containing 18)
- MXD4 (MAX dimerization protein 4)
- ATP8A1 (ATPase phospholipid transporting 8A1)
- ZACN (zinc activated ion channel)
- ZNF853 (zinc finger protein 853)
- DCAKD (dephospho-CoA kinase domain containing)
- ENDOV (endonuclease V)
- SAFB2 (scaffold attachment factor B2)
- ATP6V0A1 (ATPase H+ transporting V0 subunit a1)
- ZER1 (zyg-11 related cell cycle regulator)
- DYNLL2 (dynein light chain LC8-type 2)
- SNRPN (small nuclear ribonucleoprotein polypeptide N)
- CPE (carboxypeptidase E)
- ENTREP1 (endosomal transmembrane epsin interactor 1)
- DEAF1 (DEAF1 transcription factor)
- APBB1 (amyloid beta precursor protein binding family B member 1)
- ZNF19 (zinc finger protein 19)
- WDR6 (WD repeat domain 6)
- CHST10 (carbohydrate sulfotransferase 10)
- POMT1 (protein O-mannosyltransferase 1)
- AMIGO1 (adhesion molecule with Ig like domain 1)
- RETREG2 (reticulophagy regulator family member 2)
- NICN1 (nicolin 1, tubulin polyglutamylase complex subunit)
- TMEM8B (transmembrane protein 8B)
- CRY2 (cryptochrome circadian regulator 2)
- HSD11B1L (hydroxysteroid 11-beta dehydrogenase 1 like)
- IFT140 (intraflagellar transport 140)
- LRRC27 (leucine rich repeat containing 27)
- TBKBP1 (TBK1 binding protein 1)
- WDR19 (WD repeat domain 19)
- BEX4 (brain expressed X-linked 4)
- HDHD2 (haloacid dehalogenase like hydrolase domain containing 2)
- SLC25A23 (solute carrier family 25 member 23)
- KIAA0319L (KIAA0319 like)
- INCA1 (inhibitor of CDK, cyclin A1 interacting protein 1)
- LYRM9 (LYR motif containing 9)
- TDRP (testis development related protein)
- KCTD2 (potassium channel tetramerization domain containing 2)
- BBS2 (Bardet-Biedl syndrome 2)
- SLC26A11 (solute carrier family 26 member 11)
- VAMP2 (vesicle associated membrane protein 2)
- LMF1 (lipase maturation factor 1)
- AZIN2 (antizyme inhibitor 2)
- DGCR2 (DiGeorge syndrome critical region gene 2)
- MORN4 (MORN repeat containing 4)
- CRTC1 (CREB regulated transcription coactivator 1)
- SAMD14 (sterile alpha motif domain containing 14)
- CALCOCO1 (calcium binding and coiled-coil domain 1)
- SGSM2 (small G protein signaling modulator 2)
- DNAL1 (dynein axonemal light chain 1)
- PBXIP1 (PBX homeobox interacting protein 1)
- TK2 (thymidine kinase 2)
- EZH1 (enhancer of zeste 1 polycomb repressive complex 2 subunit)
- ZNF821 (zinc finger protein 821)
- VPS11 (VPS11 core subunit of CORVET and HOPS complexes)
- CIRBP (cold inducible RNA binding protein)
- ZFP2 (ZFP2 zinc finger protein)
- SFTA3 (surfactant associated 3)
- POU6F1 (POU class 6 homeobox 1)
- ZNF135 (zinc finger protein 135)
- CSNK1D (casein kinase 1 delta)
- SNURF (SNRPN upstream open reading frame)
- PIP4K2B (phosphatidylinositol-5-phosphate 4-kinase type 2 beta)
- CLCN6 (Cl-/H+ antiporter 6)
- LIMCH1 (LIM and calponin homology domains 1)
- ELFN2 (extracellular leucine rich repeat and fibronectin type III domain containing 2)
- TLCD5 (TLC domain containing 5)
- DNAJB2 (DnaJ heat shock protein family (Hsp40) member B2)
- IGIP (IgA inducing protein)
- ZMAT1 (zinc finger matrin-type 1)
- RHOBTB2 (Rho related BTB domain containing 2)
- ZBTB22 (zinc finger and BTB domain containing 22)
- ATOH8 (atonal bHLH transcription factor 8)
- TMEM94 (transmembrane protein 94)
- ADD1 (adducin 1)
- FAM219B (family with sequence similarity 219 member B)
- LMO3 (LIM domain only 3)
- BRD3OS (BRD3 opposite strand)
- EXOC7 (exocyst complex component 7)
- BTBD9 (BTB domain containing 9)
- ABCA3 (ATP binding cassette subfamily A member 3)
- SIRT3 (sirtuin 3)
- PHF1 (PHD finger protein 1)
- SALL2 (spalt like transcription factor 2)
- NUDT3 (nudix hydrolase 3)
- NBR1 (NBR1 autophagy cargo receptor)
- LTBP3 (latent transforming growth factor beta binding protein 3)
- WBP2 (WW domain binding protein 2)
- ZNF862 (zinc finger protein 862)
- ABI2 (abl interactor 2)
- APLP2 (amyloid beta precursor like protein 2)
- MEGF8 (multiple EGF like domains 8)
- BBS1 (Bardet-Biedl syndrome 1)
